# PMID27998201-Compound-12

Organism: Homo sapiens
Source: DGIdb

Targets (6):
- CTSS (cathepsin S): TTD
- CTSL (cathepsin L): TTD
- CTSB (cathepsin B): TTD
- CTSK (cathepsin K): TTD
- CTSF (cathepsin F): TTD
- CTSV (cathepsin V): TTD
